microRNA set: Class C/3 (Metabotropic glutamate/pheromone receptors)
Species: Homo sapiens
Database: miEAA, miRPathDB Reactome mature

microRNAs (1):
hsa-miR-582-3p
